Organism: Mus musculus
Source: miEAA, miRTarBase mature

microRNAs (3):
- mmu-miR-3061-3p
- mmu-miR-875-5p
- mmu-miR-669f-3p

microRNA set: Vmn2r123
